Organism: Aspergillus nidulans FGSC A4
Source: Gene Ontology annotations
Aspect: cellular component
Evidence codes: IEA electronic annotation

Genes annotated directly: located in, IEA (7):
ANIA_00665 ANIA_00922 ANIA_01177 ANIA_04547 ANIA_05972 ANIA_06080 ANIA_06709

Further genes annotated to more specific terms (1):
- ANIA_03026 (coatomer subunit alpha)

GO term: COPI-coated vesicle membrane
The lipid bilayer surrounding a COPI-coated vesicle.
Identifier: GO:0030663
Synonyms: COPI coated vesicle membrane
Parent terms: is a Golgi-associated vesicle membrane; is a coated vesicle membrane; part of COPI-coated vesicle
Child terms with annotated genes: COPI vesicle coat (7)
